Disease: hereditary spastic paraplegia 85
Species: Mus musculus
Database: Alliance of Genome Resources disease annotations
Description: A hereditary spastic paraplegia characterized by onset of motor symptoms (e.g. spasticity and hyperreflexia of the lower limbs) in the first few years of life that has material basis in homozygous or compound heterozygous mutation in the RNF170 gene on chromosome 8p11.21.
Identifier: DOID:0112345
Synonyms: spastic paraplegia 85 autosomal recessive; SPG85
Parent terms: is a autosomal recessive disease; is a hereditary spastic paraplegia
Evidence codes: IEA electronic annotation

Associated genes (1):
- Rnf170 (ring finger protein 170): implicated via orthology, IEA based on RNF170 (Hsa)
